# Coenzyme Q10 deficiency

Organism: Homo sapiens
Source: Enrichr library Rare Diseases GeneRIF Gene Lists
Set type: genes associated with a disease
Resource: https://www.ncbi.nlm.nih.gov/gene/about-generif

Genes (12):
COQ9, COQ4, COQ8A, PDSS1, ANO10, COQ2, COQ5, COX20, COQ10A, SQOR, ETFDH, COQ6
